Structure: hindlimb ridge mesenchyme
Species: Mus musculus
Database: Alliance of Genome Resources curated wild-type expression
Identifier: EMAPA:16595
Parent terms: is a limb mesenchyme; part of hindlimb ridge
Aspect: anatomical structure

Genes expressed here (26):
- Alx1 (ALX homeobox 1): (TS15, RNA in situ) PMID:11520673
- Alx3 (aristaless-like homeobox 3): (TS15, RNA in situ) PMID:11520673; (TS15, RNA in situ) PMID:11641221
- Alx4 (aristaless-like homeobox 4): (TS15, RNA in situ) PMID:11520673
- Bmp4 (bone morphogenetic protein 4): (TS15, RNA in situ) PMID:15843411
- Daam1 (dishevelled associated activator of morphogenesis 1): (TS15, RNA in situ) PMID:15533824
- Dgcr2 (DiGeorge syndrome critical region gene 2): (TS15, RNA in situ) PMID:9107688
- Dusp6 (dual specificity phosphatase 6): (TS15, RNA in situ) PMID:11960712
- Dusp9 (dual specificity phosphatase 9): (TS15, RNA in situ) PMID:11988087
- Fgf10 (fibroblast growth factor 10): (TS15, RNA in situ) PMID:12441290; (TS15, RNA in situ) PMID:9651475
- Glis1 (GLIS family zinc finger 1): (TS15, RNA in situ) PMID:12042312
- Hand1 (heart and neural crest derivatives expressed 1): (TS15, knock-in reporter) PMID:20882677
- Hgf (hepatocyte growth factor): (TS15, RNA in situ) PMID:10079225
- Hoxd8 (homeobox D8): (TS15, RNA in situ) PMID:1982431
- Hs6st2 (heparan sulfate 6-O-sulfotransferase 2): (TS15, RNA in situ) PMID:15499561
- Hs6st3 (heparan sulfate 6-O-sulfotransferase 3): (TS15, RNA in situ) PMID:15499561
- Lin28a (lin-28 homolog A): (TS15, RNA in situ) PMID:18077221
- Lmx1b (LIM homeobox transcription factor 1 beta): (TS15, RNA in situ) PMID:9651475
- Mapk1 (mitogen-activated protein kinase 1): (TS15, immunohistochemistry) PMID:12925581
- Mapk3 (mitogen-activated protein kinase 3): (TS15, immunohistochemistry) PMID:12925581
- Msx1 (msh homeobox 1): (TS15, RNA in situ) PMID:1685989
- Prrx1 (paired related homeobox 1): (TS15, RNA in situ) PMID:11520673
- Prrx2 (paired related homeobox 2): (TS15, RNA in situ) PMID:11520673
- Sf3b4 (splicing factor 3b, subunit 4): (TS15, RNA in situ) PMID:31900962
- Tbx4 (T-box 4): (TS15, RNA in situ) PMID:21932311
- Tfap2c (transcription factor AP-2, gamma): (TS15, RNA in situ) PMID:8808408
- Wif1 (Wnt inhibitory factor 1): (TS15, RNA in situ) PMID:19185060
